# apoptotic DNA fragmentation (GO:0006309)

Organism: Caenorhabditis elegans
Source: WormEnrichr library GO Biological Process 2018
Set type: genes annotated to a Gene Ontology biological process

Genes (12):
crn-2 cps-6 crn-7 nuc-1 crn-3 dcr-1 crn-1 crn-5 wah-1 crn-6 crn-4 cyn-13
